tooth agenesis
Mus musculus, Rat Genome Database disease ontology annotations

A tooth disease characterized by failure to develop one or more missing teeth.

Identifier: DOID:0050591
Synonyms: familial tooth agenesis; hypodontia; oligodontia; reduced number of teeth; selective tooth agenesis
Parent terms: is a Tooth Abnormalities
Child terms with annotated genes: ADULT syndrome (1); anodontia (39); Selective Tooth Agenesis, X-Linked, 1 (2); Selective Tooth Agenesis 8 (1); Selective Tooth Agenesis 2 (3); Selective Tooth Agenesis 10 (1); Selective Tooth Agenesis 1 (2); Selective Tooth Agenesis 3 (1); Selective Tooth Agenesis 7 (2); Selective Tooth Agenesis 9 (1); Selective Tooth Agenesis 4 (1)
Evidence codes: IAGP association of genotype and phenotype; ISO sequence orthology

Genes annotated directly (32):
- Axin2 (axin 2): ISO from ClinVar PMID:15042511
- Bmp2 (bone morphogenetic protein 2): ISO PMID:23079991
- Bmp4 (bone morphogenetic protein 4): ISO from ClinVar; ISO PMID:23079991 | susceptibility, ISO PMID:26166641
- Chd2 (chromodomain helicase DNA binding protein 2): ISO from ClinVar PMID:23708187
- Chd7 (chromodomain helicase DNA binding protein 7): ISO from ClinVar PMID:16155193
- Col1a1 (collagen, type I, alpha 1): ISO from ClinVar PMID:21488280
- Col4a1 (collagen, type IV, alpha 1): ISO from ClinVar PMID:16199547
- Ctnnb1 (catenin beta 1): ISO from ClinVar PMID:25741868
- Ebf3 (early B cell factor 3): ISO from ClinVar PMID:25741868
- Eda (ectodysplasin-A): ISO from ClinVar PMID:16583127
- Eda2r (ectodysplasin A2 receptor): ISO from ClinVar PMID:25741868
- Edaradd (EDAR associated via death domain): ISO from ClinVar PMID:25741868
- Ep300 (E1A binding protein p300): ISO from ClinVar PMID:25741868
- Huwe1 (HECT, UBA and WWE domain containing 1): ISO from ClinVar PMID:25741868
- Irf6 (interferon regulatory factor 6): ISO from ClinVar PMID:19282774
- Kcnq2 (potassium voltage-gated channel, subfamily Q, member 2): ISO from ClinVar PMID:17576681
- Kdf1 (keratinocyte differentiation factor 1): ISO from ClinVar PMID:25741868
- Lrp6 (low density lipoprotein receptor-related protein 6): ISO from ClinVar PMID:22813217
- Meis2 (Meis homeobox 2): ISO from ClinVar PMID:25741868
- Msx1 (msh homeobox 1): IAGP from MouseDO; ISO from ClinVar
- Ntrk1 (neurotrophic tyrosine kinase, receptor, type 1): ISO from ClinVar PMID:10861667
- Pax9 (paired box 9): IAGP from MouseDO; ISO from ClinVar PMID:11827258
- Polr3a (polymerase (RNA) III (DNA directed) polypeptide A): ISO from ClinVar PMID:21855841
- Polr3b (polymerase (RNA) III (DNA directed) polypeptide B): ISO from ClinVar PMID:22036172
- Pop1 (processing of precursor 1, ribonuclease P/MRP family, (S. cerevisiae)): ISO from ClinVar PMID:21455487
- Ptch1 (patched 1): ISO from ClinVar PMID:25637381
- Pth1r (parathyroid hormone 1 receptor): ISO from ClinVar PMID:25741868
- Sall1 (spalt like transcription factor 1): ISO from ClinVar PMID:28492532
- Scn5a (sodium channel, voltage-gated, type V, alpha): ISO from ClinVar PMID:19694019
- Tspear (thrombospondin type laminin G domain and EAR repeats): ISO from ClinVar PMID:22678063
- Wnt10a (WNT family member 10A): ISO from ClinVar PMID:19559398
- Zbtb20 (zinc finger and BTB domain containing 20): ISO from ClinVar PMID:25741868

Genes annotated directly: ISO from ClinVar (11):
Aak1 Adcy2 Dlx3 Dst Fat4 Grhl3 Grin2a Kif5b Pcnt Seh1l Vps54

Further genes annotated to more specific terms (36):
- Ltbp3 (latent transforming growth factor beta binding protein 3)
- Irx5 (Iroquois homeobox 5)
- Elmod3 (ELMO/CED-12 domain containing 3)
- Ift172 (intraflagellar transport 172)
- Ubap1l (ubiquitin-associated protein 1-like)
- Shh (sonic hedgehog signaling molecule)
- Gli3 (GLI-Kruppel family member GLI3)
- Chek2 (checkpoint kinase 2)
- Pitx2 (paired-like homeodomain transcription factor 2)
- Wnt10b (WNT family member 10B)
- Hycc1 (hyccin PI4KA lipid kinase complex subunit 1)
- Dkk1 (dickkopf WNT signaling pathway inhibitor 1)
- Cdh1 (cadherin 1)
- Bmpr2 (bone morphogenetic protein receptor type 2)
- Antxr1 (anthrax toxin receptor 1)
- Grem2 (gremlin 2, DAN family BMP antagonist)
- Sbds (SBDS ribosome maturation factor)
- Ikbkg (inhibitor of kappaB kinase gamma)
- Evc2 (EvC ciliary complex subunit 2)
- Hmgn2 (high mobility group nucleosomal binding domain 2)
- Cst6 (cystatin E/M)
- Plxna1 (plexin A1)
- Polr3gl (polymerase (RNA) III (DNA directed) polypeptide G like)
- Foxa2 (forkhead box A2)
- Mvk (mevalonate kinase)
- Mmp13 (matrix metallopeptidase 13)
- Tgfbr2 (transforming growth factor, beta receptor II)
- Tymp (thymidine phosphorylase)
- Lef1 (lymphoid enhancer binding factor 1)
- Trp63 (transformation related protein 63)
- Mmp9 (matrix metallopeptidase 9)
- Nfkbia (nuclear factor of kappa light polypeptide gene enhancer in B cells inhibitor, alpha)
- Six3 (sine oculis-related homeobox 3)
- Traf6 (TNF receptor-associated factor 6)
- Dsp (desmoplakin)
- Edar (ectodysplasin-A receptor)
